regulation of intracellular protein transport
Mus musculus, Gene Ontology annotations

Any process that modulates the frequency, rate or extent of the directed movement of proteins within cells.

Identifier: GO:0033157
Parent terms: is a regulation of intracellular transport; is a regulation of protein transport
Regulates: regulates intracellular protein transport
Child terms with annotated genes: regulation of protein import into nucleus (88); regulation of protein export from nucleus (42); positive regulation of intracellular protein transport (103); negative regulation of intracellular protein transport (33); regulation of protein targeting to vacuolar membrane (1); regulation of axo-dendritic protein transport (1); regulation of endosome to plasma membrane protein transport (6)
Aspect: biological process
Evidence codes: IBA biological aspect of ancestor; IEA electronic annotation; IMP mutant phenotype; ISO sequence orthology; ISS sequence or structural similarity; NAS non-traceable author statement

Genes annotated directly (7):
- Atp13a2 (ATPase type 13A2): involved in, NAS (has input Gba1) PMID:24334770
- Lcp1 (lymphocyte cytosolic protein 1): involved in, ISS; ISO
- Ndel1 (nudE neurodevelopment protein 1 like 1): involved in, IEA; ISO
- Ptpn1 (protein tyrosine phosphatase, non-receptor type 1): involved in, IEA; ISO
- Septin8 (septin 8): involved in, ISS; ISO
- Sh3tc2 (SH3 domain and tetratricopeptide repeats 2): acts upstream of or within, IMP PMID:23553667 | involved in, IBA
- Snx3 (sorting nexin 3): acts upstream of or within, IMP PMID:23416069 | involved in, IMP PMID:33214242

Further genes annotated to more specific terms (156):
1700009N14Rik, Adipoq, Agtr2, Akap1, Akap5, Akt1, Aldh7a1, Angpt1, Anp32b, Apod, Arhgap44, Asph, B3gat3, Bag3, Bard1, Bmp4, Brca1, Cabp1, Camk1, Camk4, Cd36, Cdc42, Cdh1, Cdk1, Cdk5,
Cdkn2a, Cep131, Cep290, Chchd4, Chp1, Chp2, Chrm1, Commd1, Csprs, Ctdspl2, Cwh43, Dctn1, Dmap1, Ect2, Efcab7, Ei24, Emd, Ep300, Epm2a, Ergic3, Fam170a, Fam76b, Fermt1, Flna, Frat1,
Frat2, Gas6, Gbp4, Gli3, Gper1, Gripap1, Gsk3b, Hcls1, Hdac3, Hm629797, Hnf4a, Hsp90aa1, Hsp90ab1, Hyal2, Ice1, Ifi27, Ifng, Il6, Ipo5, Jak2, Jup, Kif20b, Kif3a, Kif5b, Lep,
Mapk1, Mapk14, Mavs, Mdfic, Mdm2, Mllt6, Nf1, Nfkbia, Nolc1, Nup54, Nup58, Nup62, Nutf2, Oaz1, Oaz2, Oaz3, Park7, Pcm1, Pcnt, Pdcd10, Peg12, Pik3r1, Pik3r2, Pkia, Pkig,
Plk3, Ppm1a, Prkaca, Prkcd, Prkcq, Prkd1, Prpf4b, Prr5l, Psen1, Ptgs2, Ptpn11, Ptpn14, Ptpn22, Ptpn5, Rab23, Rab29, Ran, Rangap1, Rapgef3, Rasl2-9, Rbm22, Ripor1, Rufy3, Sfn, Shh,
Sirt6, Sirt7, Smo, Sp100, Sumo1, Tardbp, Tek, Tenm1, Tgfb1, Tgs1, Tnfrsf1a, Tpr, Trim28, Txn1, Uaca, Ubr5, Ufm1, Uhmk1, Vamp2, Vamp7, Wipf1, Xbp1, Xpo1, Xpo4, Ywhab,
Ywhae, Zc3h12a, Zdhhc2, Zfand1, Zic1, Zpr1
